Neuropathy
Homo sapiens, Enrichr library GeDiPNet 2023

Set type: genes associated with a disease
Resource: http://gedipnet.bicnirrh.res.in/

Genes (31):
LINC02841, KIF1A, THBD, SETX, MPZ, SLC25A46, ATL3, SLC5A7, ATL1, B2M, TFG, WNK1, SCN1A-AS1, EGR2, COG8, UNC5D, HMGB1, HSPB1, MAPK14, SCN9A, NTRK3, C10orf143, CNTNAP1, RHO, NDUFAF6,
SPTLC2, TRDN, GNGT1, SPTLC1, RETREG1, VAC14
